ATP metabolic process
Aspergillus nidulans FGSC A4, Gene Ontology annotations

The chemical reactions and pathways involving ATP, adenosine triphosphate, a universally important coenzyme and enzyme regulator.

Identifier: GO:0046034
Synonyms: ATP metabolism
Parent terms: is a nucleoside triphosphate metabolic process; is a purine ribonucleotide metabolic process; is a purine ribonucleoside triphosphate metabolic process
Child terms with annotated genes: glycolytic process (18); ATP biosynthetic process (21)
Aspect: biological process
Evidence codes: IEA electronic annotation

Genes annotated directly: involved in, IEA (7):
- adk1 (adenylate kinase ADK1)
- ANIA_01523 (F1F0 ATP synthase subunit alpha)
- ANIA_02315 (F1F0 ATP synthase subunit beta)
- ANIA_06232 (H(+)-transporting V1 sector ATPase subunit B)
- ANIA_08021 (protein vmaA)
- ANIA_08022 (uncharacterized protein)
- ANIA_10626 (F0F1 ATP synthase subunit alpha)

Further genes annotated to more specific terms (36):
- ANIA_00252 (F1F0 ATP synthase subunit gamma)
- ANIA_00943 (F1F0 ATP synthase subunit g)
- ANIA_01202 (protein ndxA)
- ANIA_01888 (class II fructose-bisphosphate aldolase)
- ANIA_02180 (protein xprF)
- ANIA_02334 (class II fructose-bisphosphate aldolase)
- ANIA_02583 (glyceraldehyde-3-phosphate dehydrogenase (phosphorylating) gpdC)
- ANIA_02638 (hexokinase hxkB)
- ANIA_02875 (fructose-bisphosphate aldolase FBA1)
- ANIA_03059 (protein pgmA)
- ANIA_03223 (6-phosphofructo-1-kinase)
- ANIA_04255 (hexokinase hxkC)
- ANIA_04927 (ATP synthase subunit H)
- ANIA_05908 (protein tpiB)
- ANIA_06037 (glucose-6-phosphate isomerase)
- ANIA_06287 (F1F0 ATP synthase subunit 5)
- ANIA_06631 (F1F0 ATP synthase subunit d)
- ANIA_10032 (F1F0 ATP synthase subunit delta)
- ANIA_10047 (uncharacterized protein)
- ANIA_11303 (ATP synthase subunit e)
- ANIA_11444 (F1F0 ATP synthase subunit i)
- ANIA_11499 (ATP synthase subunit epsilon family protein)
- ANIA_11543 (ATP19 family protein)
- ANIA_11565 (F1F0 ATP synthase subunit f)
- ANID_20004 (hypothetical protein)
- ANID_20010 (ATP synthase subunit 6)
- ANID_20017 (ATP synthase subunit 9)
- atp4 (F1F0 ATP synthase subunit 4)
- atp8
- atp9
- enoA
- gpdA (glyceraldehyde 3-phosphate dehydrogenase GpdA)
- hxkA
- pgkA (phosphoglycerate kinase pgkA)
- pkiA
- tpiA
